GPI anchor biosynthetic process
Arabidopsis thaliana, Gene Ontology annotations

The chemical reactions and pathways resulting in the formation of a glycosylphosphatidylinositol (GPI) anchor that attaches some membrane proteins to the lipid bilayer of the cell membrane. The phosphatidylinositol group is linked via the C-6 hydroxyl residue of inositol to a carbohydrate chain which is itself linked to the protein via an ethanolamine phosphate group, its amino group forming an amide linkage with the C-terminal carboxyl of the protein. Some GPI anchors have variants on this canonical linkage.

Identifier: GO:0006506
Synonyms: glycosylphosphatidylinositol biosynthesis; glycosylphosphatidylinositol biosynthetic process; GPI anchor anabolism; GPI anchor biosynthesis; GPI anchor formation; GPI anchor synthesis
Parent terms: is a GPI anchor metabolic process; is a glycolipid biosynthetic process; is a glycerophospholipid biosynthetic process; part of GPI anchored protein biosynthesis
Aspect: biological process
Evidence codes: IBA biological aspect of ancestor; IEA electronic annotation; IMP mutant phenotype; TAS traceable author statement

Genes annotated directly (2):
- SETH1 (phosphatidylinositolglycan synthase family protein): acts upstream of or within, TAS PMID:14671020 | involved in, IEA; IBA
- PNT1 (mannosyltransferase family protein): acts upstream of or within, IMP PMID:15772281 | involved in, IEA; IBA

Genes annotated directly: involved in, IBA (5):
AT2G48030, ARV2, ARV1, AT3G21530, AT5G14850

Genes annotated directly: involved in, IEA (9):
AT1G16560 AT4G35530 AT5G62130 AT1G61280 AT1G11880 AT3G57170 AT1G16040 AT5G46850 AT1G63110

Genes annotated directly: involved in, IEA; IBA (6):
- AT1G53710 (Calcineurin-like metallo-phosphoesterase superfamily protein)
- SETH2 (UDP-Glycosyltransferase superfamily protein)
- AT4G17910 (transferases, transferring acyl groups)
- AT5G17250 (Alkaline-phosphatase-like family protein)
- AT3G01380 (sulfatase and phosphatidylinositolglycan class N domain-containing protein)
- AT2G22530 (Alkaline-phosphatase-like family protein)
